Gene set: podxl
Organism: Homo sapiens
Source: Harmonizome dataset GeneRIF Biological Term Annotations
Set type: biological term
Association: gene-biological term associations from literature-supported statements describing functions of genes
Measurement: association by literature curation
podocalyxin-like. This gene encodes a member of the sialomucin protein family. The encoded protein was originally identified as an important component of glomerular podocytes. Podocytes are highly differentiated epithelial cells with interdigitating foot processes covering the outer aspect of the glomerular basement membrane. Other biological activities of the encoded protein include: binding in a membrane protein complex with Na+/H+ exchanger regulatory factor to intracellular cytoskeletal elements, playing a role in hematopoetic cell differentiation, and being expressed in vascular endothelium cells and binding to L-selectin. [provided by RefSeq, Jul 2008] (NCBI Entrez Gene Database, 5420)

Genes (9):
- PODXL (podocalyxin like)
- MIR199A1 (microRNA 199a-1)
- SELE (selectin E)
- SPAG9 (sperm associated antigen 9)
- MIR199B (microRNA 199b)
- RAC1 (Rac family small GTPase 1)
- DDR1 (discoidin domain receptor tyrosine kinase 1)
- CDC42 (cell division cycle 42)
- CTTN (cortactin)
